Organism: Drosophila melanogaster
Source: FlyBase phenotype annotations (phenotypic class, or the anatomical structure affected)

Genes whose perturbation gives this phenotype (2):
- Cubn2 (Cubilin 2): Cubn2<E3-1> (larval stage) PMID:34738617
- Sec5 (Secretory 5): Sec5<E13> (germ-line clone) PMID:15955846

Phenotype: clathrin-coated vesicle
